Organism: Homo sapiens
Source: Harmonizome dataset HMDB Metabolites of Enzymes
Set type: metabolite
Association: protein-metabolite associations by manual literature curation
Measurement: association by literature curation

Genes (34):
APOA1, APOA4, APOA5, APOB, APOC3, APOE, CD36, CEL, CES1, CETP, CPT1A, CPT1B, CPT2, DGAT1, DGAT2, LIPA, LIPC, LIPE, LIPF, LIPG, LPL, MGLL, MOGAT1, MOGAT2, MOGAT3,
MTTP, P4HB, PLB1, PNLIP, PNLIPRP1, PNLIPRP2, PNPLA3, PNPLA4, SLC27A1

Gene set: TG(18:3(6Z,9Z,12Z)/18:1(9Z)/20:2n6)
Link: http://www.hmdb.ca/metabolites/HMDB52986
